poly(A) binding (GO:0008143)
Rattus norvegicus, miEAA, GO Annotations indirect mature

microRNAs (2):
- rno-miR-21-5p
- rno-miR-141-3p
